3'-UTR-mediated mRNA destabilization
Sus scrofa, Gene Ontology annotations

An mRNA destabilization process in which one or more RNA-binding proteins associate with the 3'-untranslated region (UTR) of an mRNA.

Identifier: GO:0061158
Parent terms: is a mRNA destabilization
Aspect: biological process
Evidence codes: IBA biological aspect of ancestor; IEA electronic annotation

Genes annotated directly (1):
- KLHL17 (kelch like family member 17): involved in, IBA; IEA

Genes annotated directly: involved in, IEA (9):
- RC3H1 (ring finger and CCCH-type domains 1)
- ZFP36 (ZFP36 ring finger protein)
- ZFP36L2 (ZFP36 ring finger protein like 2)
- TRIM71 (tripartite motif containing 71)
- DND1 (DND microRNA-mediated repression inhibitor 1)
- ZFP36L1 (ZFP36 ring finger protein like 1)
- TARDBP (TAR DNA binding protein)
- CPEB3 (cytoplasmic polyadenylation element binding protein 3)
- UPF1 (UPF1 RNA helicase and ATPase)

Genes annotated directly: involved in, IBA (5):
- KHNYN (KH and NYN domain containing)
- ZC3H12C (zinc finger CCCH-type containing 12C)
- ZC3H12B (zinc finger CCCH-type containing 12B)
- ZC3H12D (zinc finger CCCH-type containing 12D)
- NYNRIN (NYN domain and retroviral integrase containing)
